GO term: positive regulation of establishment of T cell polarity
Species: Bos taurus
Database: Gene Ontology annotations
Description: Any process that activates or increases the frequency, rate or extent of establishment of T cell polarity.
Identifier: GO:1903905
Synonyms: positive regulation of establishment of T lymphocyte polarity; positive regulation of establishment of T-cell polarity; positive regulation of establishment of T-lymphocyte polarity; positive regulation of T cell polarization; positive regulation of T lymphocyte polarization; positive regulation of T-cell polarization
Parent terms: is a positive regulation of T cell activation; is a regulation of establishment of T cell polarity
Regulates: positively regulates establishment of T cell polarity
Aspect: biological process
Evidence codes: IBA biological aspect of ancestor; IEA electronic annotation

Genes annotated directly (2):
- ABL1 (ABL proto-oncogene 1, non-receptor tyrosine kinase): involved in, IEA
- DOCK8 (dedicator of cytokinesis 8): involved in, IBA; IEA
